NOTCH Signaling in Multiple Myeloma
Homo sapiens, Enrichr library Elsevier Pathway Collection

Set type: genes taking part in a curated pathway
Resource: http://www.transgene.ru/disease-pathways/

Genes (14):
- ADAM17 (ADAM metallopeptidase domain 17)
- CCND1 (cyclin D1)
- CDKN1A (cyclin dependent kinase inhibitor 1A)
- CDKN1B (cyclin dependent kinase inhibitor 1B)
- CXCL8 (C-X-C motif chemokine ligand 8)
- EP300 (EP300 lysine acetyltransferase)
- HES1 (hes family bHLH transcription factor 1)
- IL6 (interleukin 6)
- JAG1 (jagged canonical Notch ligand 1)
- JAG2 (jagged canonical Notch ligand 2)
- MAML1 (mastermind like transcriptional coactivator 1)
- MYC (MYC proto-oncogene, bHLH transcription factor)
- RBPJ (recombination signal binding protein for immunoglobulin kappa J region)
- VEGFA (vascular endothelial growth factor A)
